nucleolar ribonuclease P complex
Canis lupus familiaris, Gene Ontology annotations

A ribonuclease P complex located in the nucleolus of a eukaryotic cell, where it catalyzes the 5' endonucleolytic cleavage of precursor tRNAs to yield mature tRNAs. Eukaryotic nucleolar ribonuclease P complexes generally contain a single RNA molecule that is necessary but not sufficient for catalysis, and several protein molecules.

Identifier: GO:0005655
Synonyms: nucleolar RNase P complex
Parent terms: is a multimeric ribonuclease P complex; is a nuclear protein-containing complex; part of nucleolus
Aspect: cellular component
Evidence codes: IBA biological aspect of ancestor; IEA electronic annotation

Genes annotated directly (2):
- RPP30 (ribonuclease P/MRP subunit p30): part of, IBA; IEA
- POP1 (POP1 homolog, ribonuclease P/MRP subunit): part of, IEA; IBA

Genes annotated directly: part of, IEA (5):
- POP5 (POP5 homolog, ribonuclease P/MRP subunit)
- POP7 (POP7 homolog, ribonuclease P/MRP subunit)
- RPP25 (ribonuclease P and MRP subunit p25)
- RPP38 (ribonuclease P/MRP subunit p38)
- RPP40 (ribonuclease P/MRP subunit p40)
